Gene set: Kidney-L3-Classical Dendritic
Species: Homo sapiens
Database: Enrichr library Azimuth 2023
Set type: marker genes of a cell type
Resource: https://azimuth.hubmapconsortium.org/

Genes (9):
IDO1, SLC9A9, FLT3, CCDC26, WDFY4, CLNK, FNBP1, IDO2, HDAC9
